Organism: Homo sapiens
Source: ChEA3 tissue library, endocrine glands
Content: genes co-expressed with the factor in samples of this tissue

Co-expressed genes (300):
HNRNPCP4 CDC20 RPS2P35 TRMT61B RMI2 RPL29P33 CCT7 ERP29P1 COPS7A DAZAP2P1 OTX1 CPSF3 CHCHD6 RGPD4 TUBBP10 TIGD5 CNGA1 OTUB2 LYAR CDC20P1 RP11-409K15.1 RP11-277B15.1 RP11-272G22.2 MTCO2P15 RP11-570P14.1
TUBB7P AC090804.1 HMGN2P27 RP11-972K6.1 RPL21P131 LRFN1 CTD-2583A14.9 PTTG2 GTSE1 EEF1A1P42 RPL21P28 CCDC34 RPL5P6 OSR2 PMS2P5 RPUSD2 RP11-820K3.2 POLE3 RP11-555K12.2 CRYBB2 DEPDC5 RP4-673D20.3 RP11-196I18.3 ONECUT1 RP11-211N8.3
CFAP418 PFDN1 AC008264.4 RP11-313P13.4 NSUN7 YBEY RPSAP17 CUL7 SLC17A8 ZC3H18 RPS2P52 RFC2 PDF CTD-2192J16.24 NUDT15 BLOC1S4 CDK4P1 MTCO3P21 CCDC28B RP11-509M23.1 KCTD21 WDR97 INTS12 GLI4 HOXA7
RP11-180P8.5 C2orf80 CDT1 UPK3B ZNF749 THNSL1 MAML3 MRPL50P2 MTHFS RP11-79P5.3 CTD-2369P2.12 RIN1 IFI35 RP11-104D3.2 RP11-864G5.1 SYNGR1 AL022067.1 ATG9A AKR1D1 MIGA2 GAP43 H2AZ1 TP53RK GOLPH3L TUBB4B
IMPG2 SPIN4 GPR26 MRPS26 BSCL2 ST20-MTHFS PSMA7 DLAT PATE4 CHCHD5 TRIM6 ACTR3C MIS18A DDX56 ZBTB45 APEX1 EEF1B2P3 GPT2 TPSB2 DPF2 COMMD7 HDHD3 GPRASP2 AC009060.2 APEX2
SHARPIN TST NADK2 SPDYA APOH USP9YP4 C8orf76 RP11-393N4.2 RPL31P7 STIP1 RPL7AP31 COMMD8 PEX11B EXOSC3 HMGN2 MPST CTNNBIP1 FAM234A PLA2G4D EEF1A1P38 HMGN2P4 CAVIN3 RP11-6K23.1 FOXD2 ATG4B
SMC2 RPL36AP26 ZNF326 CHKB-CPT1B VSX1 HSPE1P11 EXOSC3P1 PRELID1 RPS7P15 SYNC RP11-326E7.1 TGFB2 PORCN RP11-166B2.1 RP11-477G18.1 TACC3 AC079753.4 FBXO5 PCDHA5 RPSAP69 CENPN UBE2E3 VSIR STX1B DEDD
TMEM132B FNDC10 TYSND1 NDUFS3 RPS2P4 RP11-364L4.1 PTTG1 RPS9P1 PRC1 VPS54 SIKE1 SPMIP5 ASPSCR1 FAM153A PMS2 DNAH9 CLUL1 ZFAND4 TRIM65 FXN KBTBD8 RP11-597G23.1 PEBP1P2 DHRS12 FAU
TRIP10 TMEM126B BANP AC068044.1 TIRAP DDT OPA3 MSI1 NDUFA11 UFC1 PNMA1 RP1-182O16.1 BCL7A RPS2P46 PWP1 CD99L2 RP11-44F14.1 ITFG2 USP5 CLNK SHANK1 SENP3-EIF4A1 HSPA9P1 CTCF MRFAP1L1
LIN37 GINS2 RHOF UBIAD1 ARNT RBM10 IFNLR1 POLR2A UQCC3 ARL5C COA1 BUD23 SYT15 KRT15 SPSB4 PCDHA9 PSMC5 ORC1 ZNF69 HNRNPR CCNJL LEAP2 CTD-2547L16.3 LGSN MED18
CHMP4C RRP7A CTB-159G17.3 RAD9B RP11-16L9.1 RP11-253E3.1 RP11-209M4.1 AP3D1 ORAI1 ERH TRHDE ANKRD10 RAB9A KNOP1 HYCC1 WDR45 AC098614.2 IL17RE RPS7P10 RHNO1 COX8A PLPP5 FOXM1 DCTN3 PRPF31
RP11-506B6.7 KLHL27 AP2M1 WDR12 SNRPD3 BANF1P3 PDS5B UQCR10 LANCL2 TSR3 C1orf52 FAR2P2 RP13-198D9.4 CFDP1 ROGDI PTCD2 RPL24P2 ZNF19 NDE1 SVBP NDUFS8 HSP90AA2P RWDD2A ECHDC1 RPSAP49

Transcription factor: ZNF239 (zinc finger protein 239)
